Organism: Homo sapiens
Source: Harmonizome dataset HMDB Metabolites of Enzymes
Set type: metabolite
Association: protein-metabolite associations by manual literature curation
Measurement: association by literature curation

Genes (77):
ABCB4 APOA5 ARFGAP1 ATP10A ATP10B ATP10D ATP11A ATP11B ATP11C ATP8A1 ATP8A2 ATP8B1 ATP8B2 ATP8B3 ATP8B4 ATP9A BDH1 CEPT1 CHKA CHPT1 CLC LCAT LPCAT1 LPCAT2 LPCAT3
LRAT LYPLA1 LYPLA2 MOGAT2 PCTP PCYT1A PCYT1B PEBP1 PEBP4 PEMT PITPNA PITPNB PITPNM1 PITPNM2 PITPNM3 PLA2G10 PLA2G12A PLA2G12B PLA2G15 PLA2G1B PLA2G2A PLA2G2C PLA2G2D PLA2G2E PLA2G2F
PLA2G3 PLA2G4A PLA2G4B PLA2G4C PLA2G4D PLA2G4E PLA2G4F PLA2G5 PLA2G6 PLB1 PLCD3 PLD1 PLD2 PLD3 PLD4 PLD6 PLSCR1 PLSCR2 PLSCR3 PLSCR4 PLSCR5 PLTP PNPLA6 PTDSS1 SCGB1A1
SGMS1 SGMS2

Gene list: PC(20:0/22:5(4Z,7Z,10Z,13Z,16Z))
Link: http://www.hmdb.ca/metabolites/HMDB08286
